Organism: Homo sapiens
Source: ChEA3, GTEx co-expression library
Content: the 300 genes whose expression follows the factor's most closely across GTEx samples

Co-expressed genes (300):
FUNDC1, THAP10, OTUD6B-AS1, SCOC, TMEFF1, ANKS1B, FAM171A1, HCN2, ABI2, GDF11, AASDHPPT, ENOPH1, MRFAP1L1, RAB40B, GET1, PEA15, DYNLL2, ZCCHC17, FRMD5, ARL3, GTF2H5, KBTBD6, OMG, PPP2R2B, CEP15,
TRAM1L1, ARNT2, OCIAD1, NCAM1, BEX4, FBXW11, GNAO1, LOH12CR2, ADAM23, USP46, CHST10, PLPPR1, CORO2B, SYT11, TCEAL7, PRKACB, DPYSL4, YWHAE, HDHD2, C18orf32, LANCL1, ASPHD1, SERP2, PPP2R2C, AKAP11,
POU3F3, PDZD11, TMEM126B, DCLK2, PRTFDC1, MORN4, KIRREL3, GRM3, LINC00882, GMFB, HMGCLL1, NALCN, PCDH9, MOCS2, SMIM13, FEZ1, MZT1, FMN2, PCYT1B, ARPP19, BDNF-AS, B3GALNT1, SMIM45, KCNIP1, FAM168A,
NORAD, CCDC106, APLP1, LARP6, VSTM2B, SCAMP1, GABARAPL2, DCTN1-AS1, MEGF8, SLC30A9, NAPG, CADM2, GDAP1, DLL3, SPOCK3, NECAB1, LRRC49, MIR9-2HG, UROS, ADORA1, GPM6B, THRA, FAM171B, MRFAP1, ARHGEF9,
LINC01122, PREPL, GABRA4, MAPRE2, SNHG33, MDGA2, ASIC1, NSG2, KCNJ10, HABP4, LRRC4B, CRIPT, DNAJC6, BTRC, LHFPL3, MMD2, JAKMIP1, ZIM2-AS1, GRIA3, LGI1, CTNND2, DLG2, DPYSL5, RAPGEF4-AS1, FAM237A,
PAAF1, LINC00641, COPS9, TSPAN7, PANTR1, PRNP, DCX, LANCL2, RAP2A, DNM1L, ZNF428, HS3ST5, WDFY3-AS2, PPP1R3F, LRRTM2, TSR2, ATP5MJ, KLHL32, SERINC1, SHISA7, SOX11, APOO, GLRB, ANK2, PHACTR3,
LRRC7, ASF1A, GABRB3, RTL8C, WASF3, ASB1, KCNQ3, THY1, TMEM151A, LSAMP, TSPYL4, CMC2, SCD5, UBQLN2, FRRS1L, PIANP, HDDC2, VBP1, GPR85, GPRASP3, CSRNP3, GDF1, RAB6A, MEGF10, ST8SIA3,
SLC25A23, C12orf76, INSYN1, ATPAF1, LINC02525, TLCD5, CDH8, SYNDIG1, ZNF271P, CFAP20DC-AS1, SHISA9, SLC24A2, FAM169A, NKIRAS1, BRINP1, CYP46A1, RAP1GDS1, CDK5, ACTR3B, ZFR, MAP9, RAB39B, LRRTM3, INSYN2A, CACNG4,
BEX3, LINC00290, ZBED11, CPT1C, HHIPL1, NGRN, NR4A2, ZNF384, CDIP1, ZNF667-AS1, DSCAML1, NTPCR, ATP6V0E2, MTMR7, DPH6-DT, NLGN1, DLG4, DIPK1C, WSB2, ZNF470, ASTN1, GPRC5B, GPR158-AS1, SOWAHA, BOLA3-DT,
SKA2, IGIP, JAKMIP2, EFR3B, SLC9A6, TMEM121, B4GAT1, TSLIG3B, CSPG5, PLPPR5, RIPPLY2, POU3F2, GPR27, KIFAP3, RGS7, KIF21A, NECAB2, JPH4, PLEKHB1, FBXL16, NDUFA5, TBCB, MIR137HG, HAGHL, DYNC1I1,
TMEFF2, COA5, KHDC1, CDK2AP1, ATP2B1, ARV1, NPAS3, STOML1, CACNG7, APBA1, SNTG1, PFDN1, ATP6V1D, PLPPR4, PPP5D1P, LMTK3, CELF5, PSMD10, DPYSL2, NCAM2, GABRA2, C1QTNF4, FBXO2, EPB41L1, NDUFAF8,
NIM1K, GRIA2, NACAD, SUGT1, ROGDI, DIPK1A, DACH2, FDX2, OBI1-AS1, AMER2, KIFBP, MYT1L, PDE7B, CAMTA1, AK5, BEND6, HSPBP1, GSG1L, AGAP1, LINC01102, LDHB, MAGI2, TPPP, FAM217B, STMN4

Transcription factor: ZNF883 (zinc finger protein 883)
